Organism: Homo sapiens
Source: Enrichr library PFOCR Pathways 2023
Set type: genes read from a pathway figure of a published paper
Resource: https://pfocr.wikipathways.org/

Genes (14):
- LATS2 (large tumor suppressor kinase 2)
- TAFAZZIN (tafazzin, phospholipid-lysophospholipid transacylase)
- SMO (smoothened, frizzled class receptor)
- CD44 (CD44 molecule (IN blood group))
- PTCH1 (patched 1)
- GLI3 (GLI family zinc finger 3)
- FAT4 (FAT atypical cadherin 4)
- BAP1 (BRCA1 associated deubiquitinase 1)
- LATS1 (large tumor suppressor kinase 1)
- SUFU (SUFU negative regulator of hedgehog signaling)
- DCAF1 (DDB1 and CUL4 associated factor 1)
- NF2 (NF2, moesin-ezrin-radixin like (MERLIN) tumor suppressor)
- PORCN (porcupine O-acyltransferase)
- CDKN2A (cyclin dependent kinase inhibitor 2A)

Gene set: PMC5796186 F1
Study: PMC5796186
